# Hemorrhagic colitis

Organism: Homo sapiens
Source: DisGeNET, all sources
Class: Disease or Syndrome

Score below 0.1, mostly text-mined (18):
STX2, CFH, CRK, MAPK14, F5, CXCL8, PGA5, MAPK1, STX1A, AIMP2, GRAP2, AHSA1, RNF19A, POLDIP2, MCHR2, IL31RA, PGA3, PGA4

UMLS: C0151565
